Disease: Charcot-Marie-Tooth disease type 2A1
Species: Homo sapiens
Database: Rat Genome Database disease ontology annotations
Description: A Charcot-Marie-Tooth disease type 2 that has material basis in heterozygous mutation in the KIF1B gene on chromosome 1p36.
Identifier: DOID:0110154
Synonyms: Charcot-Marie-Tooth disease, axonal, autosomal dominant, type 2A1; Charcot-Marie-Tooth disease, axonal, type 2A1; Charcot-Marie-Tooth disease, neuronal, type 2A1; Charcot-Marie-Tooth neuropathy type 2A1; CMT2A1; hereditary motor and sensory neuropathy IIA1
Parent terms: is a autosomal dominant disease; is a Charcot-Marie-Tooth Disease, Type 2A
Evidence codes: EXP inferred from experiment; IAGP association of genotype and phenotype; ISS sequence or structural similarity

Genes annotated directly (2):
- DGAT2 (diacylglycerol O-acyltransferase 2): IAGP from ClinVar
- KIF1B (kinesin family member 1B): EXP from CTD; IAGP from ClinVar; IAGP from OMIM; 6 more
